Organism: Homo sapiens
Source: miEAA, miRPathDB Reactome mature

microRNAs (26):
hsa-miR-615-3p hsa-miR-744-5p hsa-miR-100-5p hsa-miR-31-5p hsa-miR-1250-5p hsa-miR-4474-5p hsa-miR-186-5p hsa-miR-585-3p hsa-miR-193b-3p hsa-miR-652-3p hsa-miR-4477a hsa-miR-324-3p hsa-miR-1180-3p hsa-miR-18a-3p hsa-miR-760 hsa-miR-125b-5p hsa-miR-16-5p hsa-miR-484 hsa-miR-149-5p hsa-miR-4433a-5p hsa-miR-331-3p hsa-miR-99a-5p hsa-miR-505-5p hsa-miR-766-3p hsa-miR-92a-3p
hsa-miR-450a-5p

microRNA set: Major pathway of rRNA processing in the nucleolus and cytosol
